Organism: Homo sapiens
Source: miEAA, GO Annotations indirect mature

microRNAs (61):
hsa-miR-193b-3p, hsa-miR-3160-5p, hsa-miR-548s, hsa-miR-155-3p, hsa-miR-5003-5p, hsa-miR-23b-3p, hsa-miR-3187-3p, hsa-miR-6845-3p, hsa-miR-3124-3p, hsa-miR-6753-5p, hsa-miR-588, hsa-miR-942-5p, hsa-miR-4701-5p, hsa-miR-384, hsa-miR-6833-3p, hsa-miR-26b-5p, hsa-miR-3685, hsa-miR-197-3p, hsa-miR-4716-5p, hsa-miR-484, hsa-miR-8485, hsa-miR-1911-3p, hsa-miR-1281, hsa-miR-1250-5p, hsa-miR-340-5p,
hsa-miR-18a-5p, hsa-miR-100-5p, hsa-miR-411-5p, hsa-miR-6823-5p, hsa-miR-4524b-3p, hsa-miR-6826-3p, hsa-miR-4435, hsa-miR-6875-3p, hsa-miR-4746-3p, hsa-miR-92a-3p, hsa-miR-93-3p, hsa-miR-4755-3p, hsa-miR-99a-5p, hsa-miR-3155a, hsa-miR-362-3p, hsa-miR-181a-2-3p, hsa-miR-6795-3p, hsa-miR-4778-3p, hsa-miR-4714-3p, hsa-miR-196a-5p, hsa-miR-7110-3p, hsa-miR-6832-5p, hsa-miR-4286, hsa-miR-10a-5p, hsa-miR-320a-3p,
hsa-miR-4768-5p, hsa-miR-4524a-3p, hsa-miR-6873-3p, hsa-let-7b-5p, hsa-miR-26a-5p, hsa-miR-122-5p, hsa-miR-6817-3p, hsa-miR-30d-5p, hsa-miR-4781-3p, hsa-miR-329-3p, hsa-miR-3155b

microRNA set: response to glycoside (GO:1903416)
